FURIN (Homo sapiens): relations recorded in curated interaction databases

FURIN interacts with ABCC6 (BioGRID) [PMID 21988832]; ABCE1 (BioGRID) [PMID 34709727]; ACBD3 (BioGRID) [PMID 34709727]; ACIN1 (BioGRID) [PMID 34709727]; ACSL3 (BioGRID) [PMID 34709727]; ACTN1 (BioGRID) [PMID 34709727]; ACTN4 (BioGRID) [PMID 34709727]; ADAM19 (HPRD) [PMID 12006600]; ADAMTS1 (HPRD) [PMID 10373500]; ADAMTS4 (BIND/HPRD) [PMID 14744861]; AHCTF1 (BioGRID) [PMID 33961781]; AHSG (BioGRID) [PMID 34709727]; AIF1L (BioGRID) [PMID 34709727]; ALG1 (BioGRID) [PMID 34709727]; AP1M1 (BioGRID) [PMID 34709727]; AP2A1 (BioGRID) [PMID 34709727]; AP2A2 (BioGRID) [PMID 34709727]; AP2B1 (BioGRID) [PMID 34709727]; AP2M1 (BioGRID/HPRD) [PMID 10593987]; APP (IntAct) [PMID 32814053]; ARF4 (BioGRID) [PMID 35844135]; ARFGAP2 (BioGRID) [PMID 34709727]; ARFGAP3 (BioGRID) [PMID 34709727]; ARPC3 (BioGRID) [PMID 34709727]; ATE1 (BioGRID) [PMID 33961781, 34709727].
FURIN interacts with ATP1A1 (BioGRID) [PMID 34709727]; ATP1B3 (BioGRID) [PMID 34709727]; ATP5F1D (BioGRID) [PMID 34709727]; ATP7A (BioGRID) [PMID 33961781]; BACE1 (HPRD) [PMID 10887202]; BAG6 (IntAct/BioGRID) [PMID 26496610]; BANF1 (BioGRID) [PMID 34709727]; BMPR1A (BioGRID) [PMID 33961781]; BRICD5 (BioGRID) [PMID 33961781]; BSG (BioGRID) [PMID 34709727]; C9orf72 (BioGRID) [PMID 34709727]; CALM1 (BioGRID) [PMID 34709727]; CALM2 (BioGRID) [PMID 34709727]; CALM3 (BioGRID) [PMID 34709727]; CBX5 (BioGRID) [PMID 34709727]; CDC6 (BioGRID) [PMID 33961781]; CDK5RAP3 (BioGRID) [PMID 34709727]; CHAF1B (BioGRID) [PMID 34709727]; CHCHD3 (BioGRID) [PMID 34709727]; CLCC1 (BioGRID) [PMID 34709727]; CLEC12B (BioGRID) [PMID 33961781]; CLU (BioGRID) [PMID 34709727]; CMPK1 (BioGRID) [PMID 34709727]; CNBP (BioGRID) [PMID 34709727]; CNMD (HPRD) [PMID 11323410].
FURIN interacts with COL23A1 (HPRD) [PMID 12644459]; CPD (BioGRID) [PMID 34709727]; CTBP1 (BioGRID) [PMID 34709727]; CUL3 (BioGRID) [PMID 35563538]; DDOST (BioGRID) [PMID 34709727]; DDX47 (BioGRID) [PMID 34709727]; DDX56 (IntAct) [PMID 17353931]; DEK (BioGRID) [PMID 34709727]; DNAJA3 (BioGRID) [PMID 34709727]; DNAJB11 (BioGRID) [PMID 34709727]; DSG3 (HPRD) [PMID 12586364]; EDA (HPRD) [PMID 11416205]; EIF2S1 (BioGRID) [PMID 34709727]; EIF2S3 (BioGRID) [PMID 34709727]; ELAVL1 (BioGRID) [PMID 19322201]; ERLIN2 (BioGRID) [PMID 34709727]; ESYT2 (BioGRID) [PMID 33961781]; F2R (BioGRID) [PMID 26283733]; FCGRT (IntAct/BioGRID) [PMID 28514442, 33961781]; FLNA (HPRD) [PMID 9412467]; FLNC (HPRD) [PMID 9412467]; FNDC3A (BioGRID) [PMID 34709727]; GCC2 (BioGRID) [PMID 34709727]; GNAI1 (BioGRID) [PMID 34709727]; GNAI2 (BioGRID) [PMID 34709727].
FURIN interacts with GNAI3 (BioGRID) [PMID 34709727]; GNB2 (BioGRID) [PMID 34709727]; GOLGA2 (BioGRID) [PMID 34709727]; GOLGA3 (BioGRID) [PMID 34709727]; GOLGA4 (BioGRID) [PMID 34709727]; GOLGB1 (BioGRID) [PMID 34709727]; GOPC (BioGRID) [PMID 34709727]; GORASP2 (IntAct/BioGRID) [PMID 20608975, 34709727]; HADHA (BioGRID) [PMID 34709727]; HADHB (BioGRID) [PMID 34709727]; HELLS (BioGRID) [PMID 33961781]; HK1 (BioGRID) [PMID 34709727]; HLA-A (BioGRID) [PMID 34709727]; HLA-C (BioGRID) [PMID 34709727]; HNF4A (BIND) [PMID 14988562]; HNRNPA0 (BioGRID) [PMID 34709727]; HNRNPM (IntAct/BioGRID) [PMID 30021884]; HSD17B12 (BioGRID) [PMID 34709727]; HSP90B1 (BioGRID) [PMID 34709727]; HTR3A (IntAct/BioGRID) [PMID 28514442, 33961781]; HUWE1 (IntAct/BioGRID) [PMID 26496610]; HYOU1 (BioGRID) [PMID 34709727]; IMMT (BioGRID) [PMID 34709727]; IPO5 (BioGRID) [PMID 34709727]; ITM2C (HPRD) [PMID 15606899].
FURIN interacts with KARS1 (BioGRID) [PMID 34709727]; KIDINS220 (BioGRID) [PMID 33961781]; KRT6C (IntAct/BioGRID) [PMID 30021884]; LANCL1 (BioGRID) [PMID 34709727]; LEMD3 (BioGRID) [PMID 33961781]; LHCGR (BioGRID) [PMID 33961781]; LIG3 (BioGRID) [PMID 34709727]; LONP1 (BioGRID) [PMID 34709727]; LPGAT1 (BioGRID) [PMID 33961781]; LRP1 (HPRD) [PMID 8546712]; LSG1 (BioGRID) [PMID 34709727]; MB21D2 (BioGRID) [PMID 34709727]; MMP14 (IntAct/BioGRID) [PMID 8804434, 20608975, 21152186]; MMP28 (IntAct) [PMID 21152186]; MPRIP (BioGRID) [PMID 33961781]; MRPL14 (BioGRID) [PMID 34709727]; MRPL16 (BioGRID) [PMID 34709727]; MRTO4 (BioGRID) [PMID 34709727]; MSH3 (BioGRID) [PMID 34709727]; MST1R (IntAct) [PMID 21114864]; MSTN (IntAct) [PMID 23829672, 25543063]; MYO1B (BioGRID) [PMID 34709727]; MYO1C (BioGRID) [PMID 34709727]; MYO1D (BioGRID) [PMID 34709727]; MYO6 (BioGRID) [PMID 34709727].
FURIN interacts with NAGPA (HPRD) [PMID 12058031]; NAMPT (BioGRID) [PMID 34709727]; NAPA (BioGRID) [PMID 35012335]; NDUFA4 (BioGRID) [PMID 34709727]; NDUFAF1 (BioGRID) [PMID 33961781]; NOC2L (BioGRID) [PMID 34709727]; NOTCH1 (HPRD) [PMID 9653148]; NRSN1 (BioGRID) [PMID 33961781]; NTPCR (BioGRID) [PMID 34709727]; NUP35 (BioGRID) [PMID 34709727]; P4HA1 (BioGRID) [PMID 34709727]; PABPN1 (BioGRID) [PMID 34709727]; PACS1 (BioGRID/HPRD) [PMID 9695949]; PAFAH1B1 (BioGRID) [PMID 34709727]; PDGFA (HPRD) [PMID 12670890]; PDHA1 (BioGRID) [PMID 34709727]; PDZD8 (BioGRID) [PMID 34709727]; PFKL (BioGRID) [PMID 34709727]; PFKP (BioGRID) [PMID 34709727]; PGRMC1 (BioGRID) [PMID 34709727]; PMCH (HPRD) [PMID 10037747]; POLDIP3 (BioGRID) [PMID 34709727]; PON2 (BioGRID) [PMID 34709727]; POTEF (BioGRID) [PMID 33961781]; PPA1 (BioGRID) [PMID 34709727].
FURIN interacts with PPP1R10 (BioGRID) [PMID 33961781]; PRAMEF5 (BioGRID) [PMID 33961781]; PRB4 (HPRD) [PMID 11422372]; PRDX6 (BioGRID) [PMID 34709727]; PRKDC (BioGRID) [PMID 34709727]; PRSS8 (BioGRID) [PMID 33961781]; PTPRC (BIND) [PMID 16001081]; PTPRD (BioGRID) [PMID 33961781]; PXYLP1 (IntAct/BioGRID) [PMID 28514442, 33961781, 34709727]; QARS1 (BioGRID) [PMID 34709727]; RAB10 (BioGRID) [PMID 34709727]; RAB1B (BioGRID) [PMID 34709727]; RAB39A (BioGRID) [PMID 34709727]; RAB5C (BioGRID) [PMID 34709727]; RAB6A (BioGRID) [PMID 34709727]; RAB7A (BioGRID) [PMID 34432599]; RAB8A (BioGRID) [PMID 34709727]; RABL3 (BioGRID) [PMID 34709727]; RAI14 (BioGRID) [PMID 33961781]; RBM14 (BioGRID) [PMID 34709727]; RBM15 (BioGRID) [PMID 34709727]; RBM4 (BioGRID) [PMID 34709727]; RCN1 (BioGRID) [PMID 34709727]; RHOBTB3 (BioGRID) [PMID 33961781]; RHOT1 (BioGRID) [PMID 34709727].
FURIN interacts with RPA1 (BioGRID) [PMID 34709727]; RPN1 (BioGRID) [PMID 34709727]; RPN2 (BioGRID) [PMID 34709727]; RRM2B (BioGRID) [PMID 34709727]; SAE1 (BioGRID) [PMID 34709727]; SAFB (BioGRID) [PMID 34709727]; SAFB2 (BioGRID) [PMID 34709727]; SCPEP1 (BioGRID) [PMID 33961781]; SEC23A (BioGRID) [PMID 34709727]; SEC23B (BioGRID) [PMID 34709727]; SEC24A (BioGRID) [PMID 34709727]; SEC24B (BioGRID) [PMID 34709727]; SEC31A (BioGRID) [PMID 34709727]; SEC61A1 (BioGRID) [PMID 34709727]; SERPINA5 (IntAct/BioGRID) [PMID 28514442, 33961781]; SERPINB8 (BioGRID/HPRD) [PMID 9442015]; SERPINE2 (BioGRID) [PMID 33961781]; SERPINH1 (IntAct/BioGRID) [PMID 30021884]; SERPINI1 (BioGRID) [PMID 33961781]; SFXN4 (BioGRID) [PMID 34709727]; SGTB (IntAct/BioGRID) [PMID 26496610]; SLC20A2 (BioGRID) [PMID 33961781]; SLC25A11 (BioGRID) [PMID 34709727]; SLC25A13 (BioGRID) [PMID 34709727]; SLC25A15 (BioGRID) [PMID 33961781].
FURIN interacts with SLC25A3 (BioGRID) [PMID 34709727]; SLC25A5 (BioGRID) [PMID 34709727]; SLC25A6 (BioGRID) [PMID 34709727]; SLC38A10 (BioGRID) [PMID 33961781]; SLC7A5 (BioGRID) [PMID 34709727]; SMAD3 (BioGRID) [PMID 33961781]; SMAP2 (BioGRID) [PMID 34709727]; SMCR8 (BioGRID) [PMID 34709727]; SMPD4 (BioGRID) [PMID 34709727]; SNX6 (BioGRID) [PMID 34709727]; SORCS1 (HPRD) [PMID 12482870]; SORD (BioGRID) [PMID 34709727]; SORL1 (HPRD) [PMID 11294867]; SPNS1 (BioGRID) [PMID 34709727]; SPTAN1 (BioGRID) [PMID 34709727]; SPTB (BioGRID) [PMID 34709727]; SRRT (BioGRID) [PMID 34709727]; SSRP1 (BioGRID) [PMID 34709727]; STAM (BioGRID) [PMID 34709727]; STAM2 (BioGRID) [PMID 34709727]; SUPT16H (BioGRID) [PMID 34709727]; SYAP1 (BioGRID) [PMID 34709727]; TECR (BioGRID) [PMID 34709727]; TFAM (BioGRID) [PMID 34709727]; TFG (BioGRID) [PMID 34709727].
FURIN interacts with TGOLN2 (IntAct/BioGRID) [PMID 16977309, 35696571]; TM9SF3 (BioGRID) [PMID 34709727]; TMEM106A (BioGRID) [PMID 33961781]; TMOD3 (BioGRID) [PMID 34709727]; TNFSF13 (HPRD) [PMID 11571266]; TOP3B (BioGRID) [PMID 35748872]; TP53 (BioGRID) [PMID 34709727]; TPM1 (BioGRID) [PMID 34709727]; TPM3 (BioGRID) [PMID 34709727]; TPM4 (BioGRID) [PMID 34709727]; TRAPPC8 (BioGRID) [PMID 34709727]; TRIP11 (BioGRID) [PMID 34709727]; TUBB6 (BioGRID) [PMID 34709727]; UBA2 (BioGRID) [PMID 34709727]; UBR4 (BioGRID) [PMID 34709727]; VDAC2 (BioGRID) [PMID 34709727]; VWF (HPRD) [PMID 1571548]; WDFY3 (BioGRID) [PMID 33961781]; WDR41 (BioGRID) [PMID 34709727]; XRCC1 (BioGRID) [PMID 34709727]; XRCC5 (BioGRID) [PMID 34709727]; XRCC6 (BioGRID) [PMID 34709727]; YARS1 (BioGRID) [PMID 34709727]; YTHDF1 (BioGRID) [PMID 34709727]; YTHDF2 (BioGRID) [PMID 34709727].
FURIN interacts with YTHDF3 (BioGRID) [PMID 34709727]; ZC3H4 (BioGRID) [PMID 33961781]; ZFR (BioGRID) [PMID 34709727]; ZNF326 (BioGRID) [PMID 34709727]; ZP3 (HPRD) [PMID 11804956]; ZP4 (HPRD) [PMID 11804956].
FURIN is in a complex with AP1G1 (CORUM) [PMID 11331585]; PACS1 (CORUM) [PMID 11331585].